# cholesterol-5,6-oxide hydrolase activity

Organism: Rattus norvegicus
Source: Gene Ontology annotations
Aspect: molecular function
Evidence codes: IEA electronic annotation; ISO sequence orthology; ISS sequence or structural similarity

Catalysis of the reactions: 5,6alpha-epoxy-5alpha-cholestan-3beta-ol + H2O = cholestane-3beta-5alpha,6beta-triol, and 5,6beta-epoxy-5beta-cholestan-3beta-ol + H2O = cholestane-3beta-5alpha,6beta-triol.

Genes annotated directly (2):
- Ebp (EBP, cholestenol delta-isomerase): enables, IEA; ISS; ISO
- Dhcr7 (7-dehydrocholesterol reductase): enables, ISS; ISO

Identifier: GO:0033963
Parent terms: is a ether hydrolase activity
